cep63
Homo sapiens, Harmonizome dataset GeneRIF Biological Term Annotations

centrosomal protein 63kDa. This gene encodes a protein with six coiled-coil domains. The protein is localized to the centrosome, a non-membraneous organelle that functions as the major microtubule-organizing center in animal cells. Several alternatively spliced transcript variants have been found, but their biological validity has not been determined. [provided by RefSeq, Jul 2008] (NCBI Entrez Gene Database, 80254)

Set type: biological term
Association: gene-biological term associations from literature-supported statements describing functions of genes
Measurement: association by literature curation

Genes (4):
CEP63, CEP152, CDK1, CEP57
